Gene set: MP_ABNORMAL_PEYER_S_PATCH_SIZE
Species: Mus musculus
Database: MSigDB 2026.2.Mm, Mammalian Phenotype Ontology
Description: anomaly in the size of the protruding lymphoid tissue located on the mucosa of the small intestine that is composed of densely packed B cell follicles
Exact source: MP:0008134

Members (36):
Ighm, Nfkb2, Prkdc, Pycard, Irak3, Il2rg, Pten, Tnfrsf11a, Itgb7, Prkcz, Madcam1, Nlrp6, Rigi, Ctnnb1, Tox, Icos, Runx1, Gcsam, Rgs1, Ccr7, Cxcl13, Nfkbia, Cyld, Lyn, Tnf,
Nod2, Nfkb1, Fas, Jak3, Tnfsf11, Relb, Bcl3, Nkx2-3, Cacnb4, Sppl2a, Itga4
